# cross-receptor inhibition within G protein-coupled receptor heterodimer (GO:0038041)

Organism: Mus musculus
Source: miEAA, GO Annotations indirect mature

microRNAs (11):
mmu-miR-1187, mmu-miR-466a-5p, mmu-miR-466b-5p, mmu-miR-466c-5p, mmu-miR-466d-5p, mmu-miR-466e-5p, mmu-miR-466i-5p, mmu-miR-466k, mmu-miR-466l-5p, mmu-miR-466o-5p, mmu-miR-466p-5p
